GO term: dynein axonemal particle
Species: Danio rerio
Database: Gene Ontology annotations
Description: An aggregation of axonemal dyneins, their specific assembly factors, and broadly-acting chaperones that is located in the cytoplasm.
Identifier: GO:0120293
Parent terms: is a intracellular membraneless organelle; part of cytoplasm
Aspect: cellular component
Evidence codes: IEA electronic annotation; ISS sequence or structural similarity

Genes annotated directly (1):
- dnaaf3l (dynein axonemal assembly factor 3 like): located in, IEA

Genes annotated directly: located in, ISS; IEA (11):
- dnai4 (dynein axonemal intermediate chain 4)
- dnaaf11 (dynein axonemal assembly factor 11)
- dnaaf10 (dynein axonemal assembly factor 10)
- wdr18 (WD repeat domain 18)
- ruvbl1 (RuvB-like AAA ATPase 1)
- dnaaf2 (dynein axonemal assembly factor 2)
- zmynd10 (zinc finger, MYND-type containing 10)
- hsp90ab1 (heat shock protein 90 alpha family class B member 1)
- spag1a (sperm associated antigen 1a)
- dynlt2b (dynein light chain Tctex-type 2B)
- ruvbl2 (RuvB-like AAA ATPase 2)
